Organism: Homo sapiens
Source: Enrichr library DisGeNET
Set type: genes associated with a disease
Resource: https://www.disgenet.org

Genes (148):
- ACAT1 (acetyl-CoA acetyltransferase 1)
- ACHE (acetylcholinesterase (Yt blood group))
- ACY1 (aminoacylase 1)
- AHNAK (AHNAK nucleoprotein)
- AKAP13 (A-kinase anchoring protein 13)
- ALAD (aminolevulinate dehydratase)
- ALDH1A1 (aldehyde dehydrogenase 1 family member A1)
- ALK (ALK receptor tyrosine kinase)
- ANPEP (alanyl aminopeptidase, membrane)
- ANXA4 (annexin A4)
- AP5M1 (adaptor related protein complex 5 subunit mu 1)
- APAF1 (apoptotic peptidase activating factor 1)
- APRT (adenine phosphoribosyltransferase)
- ASB15 (ankyrin repeat and SOCS box containing 15)
- BAP1 (BRCA1 associated deubiquitinase 1)
- BCHE (butyrylcholinesterase)
- BIRC5 (baculoviral IAP repeat containing 5)
- BIRC7 (baculoviral IAP repeat containing 7)
- BTG3 (BTG anti-proliferation factor 3)
- CA9 (carbonic anhydrase 9)
- CAPG (capping actin protein, gelsolin like)
- CARD11 (caspase recruitment domain family member 11)
- CASP2 (caspase 2)
- CCND1 (cyclin D1)
- CD82 (CD82 molecule)
- CNN2 (calponin 2)
- COX5A (cytochrome c oxidase subunit 5A)
- CP (ceruloplasmin)
- CPQ (carboxypeptidase Q)
- CRABP1 (cellular retinoic acid binding protein 1)
- CRADD (CARD and death domain containing adaptor protein)
- CRYAB (crystallin alpha B)
- CSMD3 (CUB and Sushi multiple domains 3)
- CTSB (cathepsin B)
- CTSD (cathepsin D)
- CUL7 (cullin 7)
- DAPK1 (death associated protein kinase 1)
- DNHD1 (dynein heavy chain domain 1)
- EEF2 (eukaryotic translation elongation factor 2)
- ELF3 (E74 like ETS transcription factor 3)
- ELOC (elongin C)
- ENPEP (glutamyl aminopeptidase)
- EPAS1 (endothelial PAS domain protein 1)
- ERBB2 (erb-b2 receptor tyrosine kinase 2)
- FAAH2 (fatty acid amide hydrolase 2)
- FAM111B (FAM111 trypsin like peptidase B)
- FLCN (folliculin)
- FLT1 (fms related receptor tyrosine kinase 1)
- FMN2 (formin 2)
- FPGT (fucose-1-phosphate guanylyltransferase)
- GJB1 (gap junction protein beta 1)
- GRB7 (growth factor receptor bound protein 7)
- GSTM1 (glutathione S-transferase mu 1)
- GSTP1 (glutathione S-transferase pi 1)
- GSTT1 (glutathione S-transferase theta 1)
- HARS1 (histidyl-tRNA synthetase 1)
- HIF1A (hypoxia inducible factor 1 subunit alpha)
- HNF1A (HNF1 homeobox A)
- HNF1B (HNF1 homeobox B)
- HSPA9 (heat shock protein family A (Hsp70) member 9)
- HSPB1 (heat shock protein family B (small) member 1)
- HSPD1 (heat shock protein family D (Hsp60) member 1)
- HTC2 (hypertrichosis 2 (generalized, congenital))
- IFNA2 (interferon alpha 2)
- IL13 (interleukin 13)
- IL4R (interleukin 4 receptor)
- IL6 (interleukin 6)
- IL6R (interleukin 6 receptor)
- IQCJ-SCHIP1 (IQCJ-SCHIP1 readthrough)
- KCNMA1 (potassium calcium-activated channel subfamily M alpha 1)
- KDM5C (lysine demethylase 5C)
- KEAP1 (kelch like ECH associated protein 1)
- KIT (KIT proto-oncogene, receptor tyrosine kinase)
- KLK3 (kallikrein related peptidase 3)
- KRT32 (keratin 32)
- KRT7 (keratin 7)
- KRT8 (keratin 8)
- L1CAM (L1 cell adhesion molecule)
- LDHB (lactate dehydrogenase B)
- LMAN2L (lectin, mannose binding 2 like)
- LRP1B (LDL receptor related protein 1B)
- LRRK2 (leucine rich repeat kinase 2)
- M6PR (mannose-6-phosphate receptor, cation dependent)
- MET (MET proto-oncogene, receptor tyrosine kinase)
- MITF (melanocyte inducing transcription factor)
- MLLT10 (MLLT10 histone lysine methyltransferase DOT1L cofactor)
- MSGN1 (mesogenin 1)
- MST1R (macrophage stimulating 1 receptor)
- MTOR (mechanistic target of rapamycin kinase)
- MUC4 (mucin 4, cell surface associated)
- NAV3 (neuron navigator 3)
- NDRG1 (N-myc downstream regulated 1)
- NF2 (NF2, moesin-ezrin-radixin like (MERLIN) tumor suppressor)
- NFKB1 (nuclear factor kappa B subunit 1)
- NLRP12 (NLR family pyrin domain containing 12)
- NPEPPS (aminopeptidase puromycin sensitive)
- NR3C1 (nuclear receptor subfamily 3 group C member 1)
- OGG1 (8-oxoguanine DNA glycosylase)
- OR4C13 (olfactory receptor family 4 subfamily C member 13)
- PAK1 (p21 (RAC1) activated kinase 1)
- PBRM1 (polybromo 1)
- PDHB (pyruvate dehydrogenase E1 subunit beta)
- PDXDC1 (pyridoxal dependent decarboxylase domain containing 1)
- PEBP1 (phosphatidylethanolamine binding protein 1)
- PGK1 (phosphoglycerate kinase 1)
- PIDD1 (p53-induced death domain protein 1)
- PIK3CA (phosphatidylinositol-4,5-bisphosphate 3-kinase catalytic subunit alpha)
- PLAG1 (PLAG1 zinc finger)
- PNKD (PNKD metallo-beta-lactamase domain containing)
- POMC (proopiomelanocortin)
- PRAME (PRAME nuclear receptor transcriptional regulator)
- PRCC (proline rich mitotic checkpoint control factor)
- PRKCD (protein kinase C delta)
- PROS1 (protein S)
- PSAT1 (phosphoserine aminotransferase 1)
- PTEN (phosphatase and tensin homolog)
- PTGS2 (prostaglandin-endoperoxide synthase 2)
- PVALB (parvalbumin)
- RELA (RELA proto-oncogene, NF-kB subunit)
- RNF139 (ring finger protein 139)
- RPL14 (ribosomal protein L14)
- RYR1 (ryanodine receptor 1)
- S100A1 (S100 calcium binding protein A1)
- SCARB1 (scavenger receptor class B member 1)
- SCHIP1 (schwannomin interacting protein 1)
- SETD2 (SET domain containing 2, histone lysine methyltransferase)
- SFRP2 (secreted frizzled related protein 2)
- SHANK1 (SH3 and multiple ankyrin repeat domains 1)
- SLC2A1 (solute carrier family 2 member 1)
- SLC49A4 (solute carrier family 49 member 4)
- SLC5A3 (solute carrier family 5 member 3)
- SOD2 (superoxide dismutase 2)
- SPTBN4 (spectrin beta, non-erythrocytic 4)
- SYNE2 (spectrin repeat containing nuclear envelope protein 2)
- TAGLN2 (transgelin 2)
- TET2 (tet methylcytosine dioxygenase 2)
- TFE3 (transcription factor binding to IGHM enhancer 3)
- TGM2 (transglutaminase 2)
- TNFSF10 (TNF superfamily member 10)
- TP53 (tumor protein p53)
- TSC1 (TSC complex subunit 1)
- UNC5C (unc-5 netrin receptor C)
- VHL (von Hippel-Lindau tumor suppressor)
- VMO1 (vitelline membrane outer layer 1 homolog)
- YIPF3 (Yip1 domain family member 3)
- ZNF536 (zinc finger protein 536)
- ZNF765 (zinc finger protein 765)
- ZNF804A (zinc finger protein 804A)

Gene set: Chromophobe Renal Cell Carcinoma
